Organism: Homo sapiens
Source: Harmonizome dataset WikiPathways Pathways 2024
Set type: pathway
Association: protein-pathway associations from curated pathways
Measurement: association by literature curation

Genes (86):
SELENON, MPO, MTHFR, SELENOO, PRDX4, ABCA1, SELENOF, CRP, SELENOP, KMO, PTGS2, TXNRD2, SELENOH, PRDX2, DIO3, SELENOT, ALOX15B, INS, SAA2, TXN, RFK, ALB, FGB, SELENOW, SOD1,
SELENOV, PLG, TNF, SELENOM, PLAT, CTH, SCARB1, CCL2, GSR, INSR, SOD3, GPX4, DIO2, SAA1, TXNRD1, SELENOI, GPX3, HBA1, SELENOK, PRDX5, F7, PTGS1, IL1B, NFKB1, CAT,
KYNU, PRDX3, APOB, TXNRD3, APOA1, FLAD1, HBB, SEPHS2, MTR, IFNG, NFKB2, GPX1, LOC102724560, ALOX5, GPX2, SERPINE1, RELA, ALOX5AP, GGT1, DIO1, PRDX1, SAA4, MSRB1, IL6, CBS,
SELENOS, XDH, GPX6, SOD2, LDLR, ICAM1, FGG, PNPO, SERPINA3, F2, FGA

Set: Selenium micronutrient network
Link: https://www.wikipathways.org/pathways/WP15.html
